Mesenchymal cell, Adrenal gland, Neuroblastoma
Homo sapiens, CellMarker 2.0

Cell Ontology: CL:0008019
Papers: Single-nuclei transcriptomes from human adrenal gland reveal distinct cellular identities of low and high-risk neuroblastoma tumors. Nature communications 2021 (PMID 34493726)
Tissue: Adrenal gland
Condition: Neuroblastoma

Marker genes (7):
- COL12A1 (collagen type XII alpha 1 chain): experiment (PMID 34493726)
- YAP1 (Yes1 associated transcriptional regulator): experiment (PMID 34493726)
- PRRX1 (paired related homeobox 1): experiment (PMID 34493726)
- COL6A3 (collagen type VI alpha 3 chain): experiment (PMID 34493726)
- PDGFRB (platelet derived growth factor receptor beta): experiment (PMID 34493726)
- PDGFRA (platelet derived growth factor receptor alpha): experiment (PMID 34493726)
- COL1A2 (collagen type I alpha 2 chain): experiment (PMID 34493726)
